# regulation of endocytosis

Organism: Mus musculus
Source: Gene Ontology annotations
Aspect: biological process
Further genes annotated only to more specific terms: 332
Evidence codes: IBA biological aspect of ancestor; IDA direct assay; IEA electronic annotation; IMP mutant phenotype; ISO sequence orthology; ISS sequence or structural similarity

Any process that modulates the frequency, rate or extent of endocytosis.

Genes annotated directly (20):
- Sphk1 (sphingosine kinase 1): involved in, IMP PMID:27806293; IMP PMID:28049734; ISS; IBA; 2 more
- Ehd4 (EH-domain containing 4): involved in, ISO; IEA
- Syt1 (synaptotagmin I): involved in, ISO; IEA
- Tsc2 (TSC complex subunit 2): acts upstream of or within, IMP PMID:10827137
- Ptpn1 (protein tyrosine phosphatase, non-receptor type 1): involved in, ISS; IEA; ISO
- Ston2 (stonin 2): involved in, IDA PMID:14726597; IEA; IBA
- Rab5c (RAB5C, member RAS oncogene family): acts upstream of or within, IDA PMID:7789520
- Syt4 (synaptotagmin IV): involved in, IMP (occurs in neuron projection terminus) PMID:19136969; ISO; IEA
- Arhgap21 (Rho GTPase activating protein 21): acts upstream of or within, IMP (occurs in brain microvascular endothelial cell) PMID:24792215
- Arfgap1 (ARF GTPase activating protein 1): acts upstream of or within, IDA (regulates endocytosis) PMID:24792215 | involved in, IBA
- Pllp (plasma membrane proteolipid): acts upstream of or within, ISS
- Rab5b (RAB5B, member RAS oncogene family): acts upstream of or within, IDA PMID:7789520
- Synj2bp (synaptojanin 2 binding protein): acts upstream of or within, IDA PMID:11882656
- Sgsm3 (small G protein signaling modulator 3): involved in, ISS; IEA; ISO
- Ston1 (stonin 1): involved in, IEA; IBA; ISS PMID:11454741
- Rab4a (RAB4A, member RAS oncogene family): acts upstream of or within, IDA PMID:11172003 | involved in, IBA
- Siglecf (sialic acid binding Ig-like lectin F): involved in, IDA (has input polysaccharide) PMID:17562860
- Rufy1 (RUN and FYVE domain containing 1): acts upstream of or within, IDA PMID:11172003 | involved in, IBA; IEA; ISO
- Ophn1 (oligophrenin 1): acts upstream of or within, IMP (regulates endocytosis) PMID:19481455 | involved in, IBA; IEA
- Vamp8 (vesicle-associated membrane protein 8): acts upstream of or within, IMP PMID:18227281

Genes annotated directly: involved in, IBA (4):
- Pacsin2 (protein kinase C and casein kinase substrate in neurons 2)
- Pacsin3 (protein kinase C and casein kinase substrate in neurons 3)
- Rab4b (RAB4B, member RAS oncogene family)
- Pacsin1 (protein kinase C and casein kinase substrate in neurons 1)

Genes annotated directly: involved in, IEA; ISO (4):
- Hip1r (huntingtin interacting protein 1 related)
- Cdh13 (cadherin 13)
- Rit2 (Ras-like without CAAX 2)
- Cd22 (CD22 antigen)

Genes annotated directly: involved in, IEA (5):
- Lrp1 (low density lipoprotein receptor-related protein 1)
- Bin1 (bridging integrator 1)
- Arap1 (ArfGAP with RhoGAP domain, ankyrin repeat and PH domain 1)
- Syt7 (synaptotagmin VII)
- Syt11 (synaptotagmin XI)

Genes annotated directly: involved in, ISO (7):
Cd177, Epn2, Lypd10, Lypd11, Picalm, Snap91, Snx12

Identifier: GO:0030100
Parent terms: is a regulation of transport; is a regulation of cellular component organization
Regulates: regulates endocytosis
Child terms with annotated genes: negative regulation of endocytosis (75); positive regulation of endocytosis (207); regulation of receptor-mediated endocytosis (146); regulation of pinocytosis (14); regulation of phagocytosis (128); regulation of synaptic vesicle endocytosis (37); regulation of ubiquitin-dependent endocytosis (2); regulation of caveolin-mediated endocytosis (7)
